Mucormycosis
Homo sapiens, Harmonizome dataset DisGeNET Gene-Disease Associations

Link: https://www.disgenet.org/browser/0/1/0/C0026718
Set type: disease
Association: gene-disease associations curated from genetic association studies
Measurement: genetic association by data aggregation from genome-wide association and other genetic association studies

Genes (8):
HAX1, CARD9, BTBD8, MUC1, GOLPH3, TP63, ETFA, EGFR
